corneal epithelium
Danio rerio, ZFIN single-gene phenotypes, by affected structure or process

Portion of tissue comprised of four to six layers of nonkeratinized, stratified squamous cells and represents approximately 60% of the thickness of the cornea.

Identifier: ZFA:0001683
Parent terms: is a anatomical entity; is a epithelium; part of cornea
Aspect: zebrafish anatomy

Genes whose perturbation gives this phenotype (15):
- crb2a (crumbs cell polarity complex component 2a): (saccular) crb2a<m289/m289> ZDB-PUB-100910-13; (desmosome decreased amount) crb2a<m289/m289> ZDB-PUB-100910-13
- cpamd8 (C3 and PZP like alpha-2-macroglobulin domain containing 8): (necrotic) WT + CRISPR4-cpamd8 + CRISPR5-cpamd8 ZDB-PUB-200422-75; (necrotic) WT + CRISPR2-cpamd8 + CRISPR3-cpamd8 ZDB-PUB-200422-75
- pals1a (protein associated with LIN7 1, MAGUK p55 family member a): (desmosome decreased amount) pals1a<m227/m227> ZDB-PUB-100910-13; (saccular) pals1a<m227/m227> ZDB-PUB-100910-13
- guca1c (guanylate cyclase activator 1C): (decreased thickness) guca1c<ucl1/ucl1> (AB) ZDB-PUB-200520-1
- crim1 (cysteine rich transmembrane BMP regulator 1 (chordin-like)): (cell aggregated) crim1<s4007/s4007> (EKW) ZDB-PUB-250322-1
- myoc (myocilin): (absent) myoc<ucl2/ucl2> (AB) ZDB-PUB-210213-9
- mab21l1 (mab-21-like 1): (mislocalised) mab21l1<mw714/mw714> ZDB-PUB-210212-8; (malformed) mab21l1<mw714/mw714> ZDB-PUB-210212-8; (decreased thickness) mab21l1<mw714/mw714> ZDB-PUB-210212-8
- prkci (protein kinase C, iota): (saccular) prkci<m567/m567> ZDB-PUB-100910-13; (desmosome decreased amount) prkci<m567/m567> ZDB-PUB-100910-13
- aldh1a2 (aldehyde dehydrogenase 1 family, member A2): (scalloped) WT + MO1-aldh1a2 + MO4-tp53 ZDB-PUB-111130-16
- epb41l5 (erythrocyte membrane protein band 4.1 like 5): (saccular) epb41l5<b781/b781> ZDB-PUB-100910-13; (desmosome decreased amount) epb41l5<b781/b781> ZDB-PUB-100910-13
- pitx2 (paired-like homeodomain 2): (decreased amount) pitx2<mw709/mw709> ZDB-PUB-180306-7; (mislocalised) pitx2<mw709/mw709> ZDB-PUB-180306-7; (scalloped) WT + MO6-pitx2 ZDB-PUB-111130-16; 6 more
- cdh2 (cadherin 2, type 1, N-cadherin (neuronal)): (desmosome decreased amount) cdh2<m117/m117> ZDB-PUB-100910-13; (saccular) cdh2<m117/m117> ZDB-PUB-100910-13
- chst6 (carbohydrate sulfotransferase 6): (irregularly shaped) chst6<ibg3/ibg3> (AB) ZDB-PUB-241207-2; (increased thickness) chst6<ibg3/ibg3> (AB) ZDB-PUB-241207-2
- fn1a (fibronectin 1a): (undulate) fn1a<tl43c/tl43c> ZDB-PUB-121102-42; (morphology) fn1a<tl43c/tl43c> ZDB-PUB-121102-42
- mab21l2 (mab-21-like 2): (morphology) mab21l2<au10/au10> (AB) ZDB-PUB-190501-7
